Organism: Gallus gallus
Source: Gene Ontology annotations
Aspect: molecular function
Evidence codes: IEA electronic annotation

Genes annotated directly (3):
- BRAT1 (BRCA1 associated ATM activator 1): enables, IEA
- RNH1: enables, IEA
- UBE3D (ubiquitin protein ligase E3D): enables, IEA

Further genes annotated to more specific terms (2):
TMBIM6 ABCE1

GO term: ribonuclease inhibitor activity
Binds to and stops, prevents or reduces the activity of ribonuclease.
Identifier: GO:0008428
Synonyms: RNA nuclease inhibitor activity
Parent terms: is a nuclease inhibitor activity
Child terms with annotated genes: endoribonuclease inhibitor activity (2)
